Organism: Mus musculus
Source: MSigDB 2026.2.Mm, Mammalian Phenotype Ontology

Members (6):
- Cc2d2a (coiled-coil and C2 domain containing 2A)
- Ccdc39 (coiled-coil domain containing 39)
- Cfc1 (cryptic, EGF-CFC family member 1)
- Cplane2 (ciliogenesis and planar polarity effector 2)
- Dnah11 (dynein, axonemal, heavy chain 11)
- Dnah5 (dynein, axonemal, heavy chain 5)

Set: MP_SUPERIOR_INFERIOR_VENTRICLES
an abnormality in which the heart ventricles are in a superior-inferior relationship due to abnormal displacement of the ventricular mass along the horizontal plane of its long axis; this frequently occurs together with criss-cross atrio-ventricular relationships
Exact source: MP:0011254
